positive regulation of axon extension involved in axon guidance
Bos taurus, Gene Ontology annotations

Any process that activates, maintains or increases the frequency, rate or extent of axon extension involved in axon guidance.

Identifier: GO:0048842
Synonyms: up regulation of axon extension involved in axon guidance; up-regulation of axon extension involved in axon guidance; upregulation of axon extension involved in axon guidance
Parent terms: is a positive regulation of axon extension; is a regulation of axon extension involved in axon guidance; is a positive regulation of chemotaxis
Regulates: positively regulates axon extension involved in axon guidance
Aspect: biological process
Evidence codes: IEA electronic annotation

Genes annotated directly (3):
- BMPR2 (bone morphogenetic protein receptor type 2): involved in, IEA
- DSCAM (DS cell adhesion molecule): involved in, IEA
- MEGF8 (multiple EGF like domains 8): involved in, IEA
